Brugada syndrome 3
Xenopus tropicalis, Alliance of Genome Resources disease annotations

A Brugada syndrome that has material basis in heterozygous mutation in the gene encoding the alpha-1C subunit of the L-type voltage-dependent calcium channel (CACNA1C) on chromosome 12p13.

Identifier: DOID:0110220
Synonyms: BRGDA3
Parent terms: is a Brugada syndrome
Evidence codes: IEA electronic annotation

Associated genes (1):
- cacna1c (calcium channel, voltage-dependent, L type, alpha 1C subunit): implicated via orthology, IEA based on CACNA1C (Hsa)
